retrograde transport, vesicle recycling within Golgi
Drosophila melanogaster, Gene Ontology annotations

The retrograde movement of substances within the Golgi, mediated by COP I vesicles. Cis-Golgi vesicles are constantly moving forward through the Golgi stack by cisternal progression, eventually becoming trans-Golgi vesicles. They then selectively transport membrane and luminal proteins from the trans- to the medial-Golgi while leaving others behind in the trans-Golgi cisternae; similarly, they selectively move proteins from the medial- to the cis-Golgi.

Identifier: GO:0000301
Synonyms: retrograde (vesicle recycling within Golgi) transport
Parent terms: is a intra-Golgi vesicle-mediated transport
Aspect: biological process
Evidence codes: IBA biological aspect of ancestor; IMP mutant phenotype; NAS non-traceable author statement; TAS traceable author statement

Genes annotated directly (12):
- CG15099 (uncharacterized protein): involved in, IBA
- CG9590 (uncharacterized protein): involved in, TAS PMID:39129673
- Cog1 (Component of oligomeric golgi complex 1): involved in, NAS PMID:31381138
- Cog2 (Component of oligomeric golgi complex 2): involved in, NAS PMID:31381138
- Cog3 (Component of oligomeric golgi complex 3): involved in, NAS PMID:31381138; IBA
- Cog4 (Component of oligomeric golgi complex 4): involved in, NAS PMID:31381138; IBA
- Cog6 (Component of oligomeric golgi complex 6): involved in, NAS PMID:31381138; IBA
- Cog7 (Component of oligomeric golgi complex 7): involved in, NAS PMID:31381138
- Cog8 (Component of oligomeric golgi complex 8): involved in, NAS PMID:31381138; IBA
- fws (four way stop): involved in, NAS PMID:31381138
- Golgin84 (Golgin-84): involved in, IBA
- sau (sauron): involved in, IMP PMID:23720043

Complexes and other annotated entities (1):
- COG tethering complex: involved in, NAS PMID:31381138
